# DNA replication origin binding

Organism: Aspergillus nidulans FGSC A4
Source: Gene Ontology annotations
Aspect: molecular function
Evidence codes: IBA biological aspect of ancestor; IEA electronic annotation

Binding to a DNA replication origin, a unique DNA sequence of a replicon at which DNA replication is initiated and proceeds bidirectionally or unidirectionally.

Genes annotated directly (2):
- ANIA_07723 (origin recognition complex subunit 2): enables, IBA; IEA
- ANIA_01207 (origin recognition complex subunit 1): enables, IBA; IEA

Genes annotated directly: enables, IBA (8):
abp2, ANIA_00872, ANIA_04959, ANIA_05676, ANIA_05892, ANIA_10072, ANIA_10755, sld2

Genes annotated directly: enables, IEA (9):
- ANIA_00228 (MCM DNA helicase complex subunit MCM6)
- ANIA_02491 (MCM DNA helicase complex subunit MCM2)
- ANIA_05992 (mini-chromosome maintenance complex protein 7)
- ANIA_06070 (MCM DNA helicase complex subunit MCM4)
- ANIA_07994 (MCM DNA helicase complex subunit MCM5)
- ANIA_10497 (MCM DNA helicase complex subunit MCM3)
- clf1 (protein clf1)
- hsp60 (chaperone ATPase hsp60)
- skpA (SCF ubiquitin ligase subunit skpA)

Identifier: GO:0003688
Parent terms: is a sequence-specific double-stranded DNA binding
